# alcohol-related birth defects

Organism: Drosophila melanogaster
Source: Alliance of Genome Resources disease annotations
Evidence codes: IEA electronic annotation

A fetal alcohol spectrum disorder that results in damage to organs, bones, or muscles due to prenatal alcohol exposure.

Associated genes (3):
- S6kII (Ribosomal protein S6 kinase II): implicated via orthology, IEA based on RPS6KA1 (Hsa)
- Ank (Ankyrin): implicated via orthology, IEA based on ANK3 (Hsa)
- CG43658 (uncharacterized protein): implicated via orthology, IEA based on ARHGEF10 (Hsa)

Identifier: DOID:0050668
Synonyms: alcohol fetopathy; alcohol-related birth defect; ARBD
Parent terms: is a fetal alcohol spectrum disorder
